Organism: Homo sapiens
Source: Harmonizome dataset HuGE Navigator Gene-Phenotype Associations
Set type: phenotype
Association: gene-phenotype associations by automated GWAS curation
Measurement: genetic association by text-mining

Genes (16):
- CXCL8 (C-X-C motif chemokine ligand 8)
- ACE (angiotensin I converting enzyme)
- TICAM2 (TIR domain containing adaptor molecule 2)
- TLR2 (toll like receptor 2)
- CXCR2 (C-X-C motif chemokine receptor 2)
- TICAM1 (TIR domain containing adaptor molecule 1)
- TLR6 (toll like receptor 6)
- MYD88 (MYD88 innate immune signal transduction adaptor)
- TIRAP (TIR domain containing adaptor protein)
- TLR5 (toll like receptor 5)
- AGTR1 (angiotensin II receptor type 1)
- IL10 (interleukin 10)
- IL6 (interleukin 6)
- CXCR1 (C-X-C motif chemokine receptor 1)
- TLR4 (toll like receptor 4)
- TLR1 (toll like receptor 1)

Gene set: Pyelonephritis
